increased 22S rRNA precursor level
Schizosaccharomyces pombe, PomBase single-locus phenotype annotations

A cell phenotype observed in the vegetative growth phase of the life cycle in which the amount of any 22S rRNA precursor measured in a cell is higher than normal.

Identifier: FYPO:0007064
Synonyms: increased 22S rRNA precursor level during vegetative growth; increased 22S rRNA precursor transcript level
Parent terms: is a increased rRNA precursor level

Genes whose perturbation gives this phenotype (1):
- utp24 (rRNA endonuclease Utp24): utp24+ (wild_type, Knockdown, transcript expression level) PMID:29641590
